Organism: Homo sapiens
Source: Harmonizome dataset GWASdb SNP-Phenotype Associations
Set type: phenotype
Association: gene-phenotype associations by manual GWAS curation
Measurement: genetic association by data aggregation from genome-wide association and other genetic association studies

Genes (14):
- MAML3 (mastermind like transcriptional coactivator 3)
- NHERF2 (NHERF family PDZ scaffold protein 2)
- HLA-B (major histocompatibility complex, class I, B)
- PIEZO1 (piezo type mechanosensitive ion channel component 1 (Er blood group))
- SLC17A3 (solute carrier family 17 member 3)
- ZNF385D (zinc finger protein 385D)
- REXO4 (RNA exonuclease 4)
- MYLK (myosin light chain kinase)
- ZBTB16 (zinc finger and BTB domain containing 16)
- TNFRSF1A (TNF receptor superfamily member 1A)
- AXIN1 (axin 1)
- PDIA2 (protein disulfide isomerase family A member 2)
- CD44 (CD44 molecule (IN blood group))
- CSF1R (colony stimulating factor 1 receptor)

Set: abnormality of the left ventricular outflow tract
An abnormality of the outflow tract of the left ventricle. (Human Phenotype Ontology, HP_0011103)
Link: http://jjwanglab.org/gwasdb/gwasdb2/gwasdb2/go_trait/HP:0011103
